positive regulation of cellular extravasation
Rattus norvegicus, Gene Ontology annotations

Any process that activates or increases the frequency, rate, or extent of cellular extravasation.

Identifier: GO:0002693
Synonyms: up regulation of cellular extravasation; up-regulation of cellular extravasation; upregulation of cellular extravasation
Parent terms: is a positive regulation of leukocyte migration; is a regulation of cellular extravasation
Regulates: positively regulates cellular extravasation
Child terms with annotated genes: positive regulation of neutrophil extravasation (9); positive regulation of T cell extravasation (4); positive regulation of monocyte extravasation (5)
Aspect: biological process
Evidence codes: IBA biological aspect of ancestor; IDA direct assay; IEA electronic annotation; IMP mutant phenotype; ISO sequence orthology

Genes annotated directly (8):
- Adam8 (ADAM metallopeptidase domain 8): involved in, IBA; ISO
- Ccl2 (C-C motif chemokine ligand 2): involved in, IDA PMID:10225970
- Icam1 (intercellular adhesion molecule 1): involved in, ISO
- Lyve1 (lymphatic vessel endothelial hyaluronan receptor 1): involved in, ISO
- Pecam1 (platelet and endothelial cell adhesion molecule 1): involved in, IMP PMID:10861081
- Plvap (plasmalemma vesicle associated protein): involved in, IBA; IEA; ISO
- Ptafr (platelet-activating factor receptor): involved in, IMP PMID:2829894; IMP PMID:3011900
- Thy1 (Thy-1 cell surface antigen): involved in, ISO

Further genes annotated to more specific terms (15):
Med23, Ptger3, Cd99, Ptger4, Il1r1, Cd47, Ager, Ripor2, Jam3, Ccr2, Cd99l2, Mdk, Pdgfd, Fadd, Pawr
